# MP_ABNORMAL_MUSCLE_REGENERATION

Organism: Mus musculus
Source: MSigDB 2026.2.Mm, Mammalian Phenotype Ontology

anomaly in the renewal, repair, and/or regrowth of muscle tissue following injury or disease

Members (64):
- Ano5 (anoctamin 5)
- Arhgap26 (Rho GTPase activating protein 26)
- Arhgef3 (Rho guanine nucleotide exchange factor 3)
- Asnsd1 (asparagine synthetase domain containing 1)
- Barx2 (BarH-like homeobox 2)
- Bex1 (brain expressed X-linked 1)
- Capn6 (calpain 6)
- Cav2 (caveolin 2)
- Ccl2 (C-C motif chemokine ligand 2)
- Cd163 (CD163 antigen)
- Cebpb (CCAAT/enhancer binding protein beta)
- Col15a1 (collagen, type XV, alpha 1)
- Col6a3 (collagen, type VI, alpha 3)
- Cox14 (cytochrome c oxidase assembly protein 14)
- Creb1 (cAMP responsive element binding protein 1)
- Dcaf6 (DDB1 and CUL4 associated factor 6)
- Dmd (dystrophin, muscular dystrophy)
- Dmpk (dystrophia myotonica-protein kinase)
- Dusp1 (dual specificity phosphatase 1)
- Dysf (dysferlin)
- Elmo2 (engulfment and cell motility 2)
- Fgf6 (fibroblast growth factor 6)
- Foxj3 (forkhead box J3)
- Foxk1 (forkhead box K1)
- Gjd4 (gap junction protein, delta 4)
- Gt(ROSA)26Sor (gene trap ROSA 26, Philippe Soriano)
- Ifng (interferon gamma)
- Ifrd1 (interferon-related developmental regulator 1)
- Kdm6a (lysine (K)-specific demethylase 6A)
- Lama2 (laminin, alpha 2)
- Lemd2 (LEM domain containing 2)
- Ltn1 (listerin E3 ubiquitin protein ligase 1)
- Mamstr (MEF2 activating motif and SAP domain containing transcriptional regulator)
- Mbnl3 (muscleblind like splicing factor 3)
- Mlx (MAX-like protein X)
- Mrln (myoregulin)
- Myf5 (myogenic factor 5)
- Myod1 (myogenic differentiation 1)
- Myoz1 (myozenin 1)
- Naca (nascent polypeptide-associated complex alpha polypeptide)
- Pax7 (paired box 7)
- Pfkm (phosphofructokinase, muscle)
- Plau (plasminogen activator, urokinase)
- Pomgnt1 (protein O-linked mannose beta 1,2-N-acetylglucosaminyltransferase)
- Popdc1 (popeye domain cAMP effector 1)
- Prmt7 (protein arginine N-methyltransferase 7)
- Ptgs2 (prostaglandin-endoperoxide synthase 2)
- R3hdml (R3H domain containing-like)
- Rnf5 (ring finger protein 5)
- Rps6kb1 (ribosomal protein S6 kinase B1)
- Scyl1 (SCY1-like 1 (S. cerevisiae))
- Selenon (selenoprotein N)
- Sgcg (sarcoglycan, gamma (dystrophin-associated glycoprotein))
- Snhg15 (small nucleolar RNA host gene 15)
- Sox15 (SRY (sex determining region Y)-box 15)
- Spaar (small regulatory polypeptide of amino acid response)
- Stim1 (stromal interaction molecule 1)
- Synm (synemin, intermediate filament protein)
- Tmem182 (transmembrane protein 182)
- Trim32 (tripartite motif-containing 32)
- Trim72 (tripartite motif-containing 72)
- Wfikkn1 (WAP, FS, Ig, KU, and NTR-containing protein 1)
- Wfikkn2 (WAP, follistatin/kazal, immunoglobulin, kunitz and netrin domain containing 2)
- Wnt10b (WNT family member 10B)

Exact source: MP:0000750
